Organism: Homo sapiens
Source: DSigDB
Evidence: approved drug, PubChem bioassay activity

Targets (1):
- ALDH1A1 (aldehyde dehydrogenase 1 family member A1): Potency 11.2202 uM

Compound: SODIUM NITRITE
